PC(18:4(6Z,9Z,12Z,15Z)/22:5(4Z,7Z,10Z,13Z,16Z))
Homo sapiens, Harmonizome dataset HMDB Metabolites of Enzymes

Link: http://www.hmdb.ca/metabolites/HMDB08253
Set type: metabolite
Association: protein-metabolite associations by manual literature curation
Measurement: association by literature curation

Genes (77):
ABCB4 APOA5 ARFGAP1 ATP10A ATP10B ATP10D ATP11A ATP11B ATP11C ATP8A1 ATP8A2 ATP8B1 ATP8B2 ATP8B3 ATP8B4 ATP9A BDH1 CEPT1 CHKA CHPT1 CLC LCAT LPCAT1 LPCAT2 LPCAT3
LRAT LYPLA1 LYPLA2 MOGAT2 PCTP PCYT1A PCYT1B PEBP1 PEBP4 PEMT PITPNA PITPNB PITPNM1 PITPNM2 PITPNM3 PLA2G10 PLA2G12A PLA2G12B PLA2G15 PLA2G1B PLA2G2A PLA2G2C PLA2G2D PLA2G2E PLA2G2F
PLA2G3 PLA2G4A PLA2G4B PLA2G4C PLA2G4D PLA2G4E PLA2G4F PLA2G5 PLA2G6 PLB1 PLCD3 PLD1 PLD2 PLD3 PLD4 PLD6 PLSCR1 PLSCR2 PLSCR3 PLSCR4 PLSCR5 PLTP PNPLA6 PTDSS1 SCGB1A1
SGMS1 SGMS2
